# K63-linked polyubiquitin modification-dependent protein binding

Organism: Sus scrofa
Source: Gene Ontology annotations
Aspect: molecular function
Evidence codes: IBA biological aspect of ancestor; IEA electronic annotation; ISS sequence or structural similarity

Binding to a protein upon poly-ubiquitination formed by linkages between lysine residues at position 63 in the target protein.

Genes annotated directly (4):
- UIMC1 (ubiquitin interaction motif containing 1): enables, IEA; ISS
- RNF31 (ring finger protein 31): enables, IBA
- OPTN (optineurin): enables, IEA; IBA
- IKBKG (inhibitor of nuclear factor kappa B kinase regulatory subunit gamma): enables, IEA; ISS; IBA

Genes annotated directly: enables, IEA (10):
- MINDY2 (MINDY lysine 48 deubiquitinase 2)
- SPRTN (SprT-like N-terminal domain)
- ATRIP (ATR interacting protein)
- TAB3 (TGF-beta activated kinase 1 (MAP3K7) binding protein 3)
- PRPF8 (pre-mRNA processing factor 8)
- ZRANB3 (zinc finger RANBP2-type containing 3)
- RNF169 (ring finger protein 169)
- ASCC2 (activating signal cointegrator 1 complex subunit 2)
- ZBTB1 (zinc finger and BTB domain containing 1)
- TNIP2 (TNFAIP3 interacting protein 2)

Genes annotated directly: enables, IBA; IEA (5):
- OTUD7B (OTU deubiquitinase 7B)
- ZRANB1 (zinc finger RANBP2-type containing 1)
- FAAP20 (FA core complex associated protein 20)
- SQSTM1 (sequestosome 1)
- TAB2 (TGF-beta activated kinase 1 (MAP3K7) binding protein 2)

Identifier: GO:0070530
Parent terms: is a polyubiquitin modification-dependent protein binding
